Organism: Homo sapiens
Source: miEAA, KEGG mature

microRNAs (486):
hsa-let-7a-5p, hsa-let-7b-5p, hsa-miR-10a-5p, hsa-miR-10b-5p, hsa-miR-1197, hsa-miR-1200, hsa-miR-122-5p, hsa-miR-1224-3p, hsa-miR-1226-3p, hsa-miR-1227-3p, hsa-miR-1234-3p, hsa-miR-1236-3p, hsa-miR-1237-3p, hsa-miR-124-3p, hsa-miR-1244, hsa-miR-1248, hsa-miR-1250-3p, hsa-miR-1256, hsa-miR-125a-5p, hsa-miR-125b-2-3p, hsa-miR-125b-5p, hsa-miR-126-5p, hsa-miR-1265, hsa-miR-1267, hsa-miR-1271-3p,
hsa-miR-1273h-5p, hsa-miR-1281, hsa-miR-129-5p, hsa-miR-1297, hsa-miR-1301-5p, hsa-miR-1304-3p, hsa-miR-1307-3p, hsa-miR-130a-3p, hsa-miR-130b-3p, hsa-miR-130b-5p, hsa-miR-132-3p, hsa-miR-1343-5p, hsa-miR-139-3p, hsa-miR-140-3p, hsa-miR-140-5p, hsa-miR-141-5p, hsa-miR-143-3p, hsa-miR-143-5p, hsa-miR-1470, hsa-miR-148b-3p, hsa-miR-149-3p, hsa-miR-152-3p, hsa-miR-153-5p, hsa-miR-154-5p, hsa-miR-15a-5p,
hsa-miR-15b-5p, hsa-miR-16-5p, hsa-miR-17-3p, hsa-miR-181a-5p, hsa-miR-1827, hsa-miR-185-5p, hsa-miR-187-5p, hsa-miR-188-5p, hsa-miR-18b-3p, hsa-miR-1909-5p, hsa-miR-1910-3p, hsa-miR-192-3p, hsa-miR-192-5p, hsa-miR-195-5p, hsa-miR-196a-3p, hsa-miR-1976, hsa-miR-203b-3p, hsa-miR-204-5p, hsa-miR-205-5p, hsa-miR-20b-3p, hsa-miR-211-5p, hsa-miR-2113, hsa-miR-2115-3p, hsa-miR-214-3p, hsa-miR-214-5p,
hsa-miR-215-5p, hsa-miR-216b-3p, hsa-miR-216b-5p, hsa-miR-218-5p, hsa-miR-219b-3p, hsa-miR-221-3p, hsa-miR-222-3p, hsa-miR-223-5p, hsa-miR-224-5p, hsa-miR-2276-5p, hsa-miR-2278, hsa-miR-2355-3p, hsa-miR-2355-5p, hsa-miR-2467-3p, hsa-miR-25-3p, hsa-miR-25-5p, hsa-miR-2682-3p, hsa-miR-26a-5p, hsa-miR-26b-5p, hsa-miR-27b-3p, hsa-miR-299-3p, hsa-miR-29b-3p, hsa-miR-301a-3p, hsa-miR-301b-3p, hsa-miR-302a-3p,
hsa-miR-302b-3p, hsa-miR-302c-3p, hsa-miR-302d-3p, hsa-miR-302e, hsa-miR-3065-5p, hsa-miR-3074-5p, hsa-miR-30a-3p, hsa-miR-30a-5p, hsa-miR-30b-3p, hsa-miR-30b-5p, hsa-miR-30c-1-3p, hsa-miR-30c-2-3p, hsa-miR-30c-5p, hsa-miR-30d-3p, hsa-miR-30d-5p, hsa-miR-30e-3p, hsa-miR-30e-5p, hsa-miR-3121-3p, hsa-miR-3122, hsa-miR-3123, hsa-miR-3127-3p, hsa-miR-3127-5p, hsa-miR-3135b, hsa-miR-3137, hsa-miR-3145-5p,
hsa-miR-3148, hsa-miR-3150a-3p, hsa-miR-3151-5p, hsa-miR-3155a, hsa-miR-3155b, hsa-miR-3157-3p, hsa-miR-3175, hsa-miR-3183, hsa-miR-3190-5p, hsa-miR-3192-5p, hsa-miR-3198, hsa-miR-32-5p, hsa-miR-3200-3p, hsa-miR-323a-3p, hsa-miR-324-3p, hsa-miR-329-3p, hsa-miR-335-5p, hsa-miR-339-5p, hsa-miR-33b-3p, hsa-miR-340-5p, hsa-miR-342-3p, hsa-miR-34a-5p, hsa-miR-34b-3p, hsa-miR-34c-5p, hsa-miR-3611,
hsa-miR-3612, hsa-miR-3614-5p, hsa-miR-3617-5p, hsa-miR-362-3p, hsa-miR-3620-3p, hsa-miR-3622a-3p, hsa-miR-3622b-3p, hsa-miR-363-3p, hsa-miR-363-5p, hsa-miR-3650, hsa-miR-3652, hsa-miR-3655, hsa-miR-3659, hsa-miR-365a-3p, hsa-miR-365b-3p, hsa-miR-3664-5p, hsa-miR-3666, hsa-miR-367-3p, hsa-miR-367-5p, hsa-miR-3675-3p, hsa-miR-3679-3p, hsa-miR-3686, hsa-miR-3689a-3p, hsa-miR-3689b-3p, hsa-miR-3689c,
hsa-miR-3714, hsa-miR-372-3p, hsa-miR-373-3p, hsa-miR-374a-5p, hsa-miR-374b-5p, hsa-miR-375-3p, hsa-miR-377-5p, hsa-miR-378a-3p, hsa-miR-378a-5p, hsa-miR-383-3p, hsa-miR-3909, hsa-miR-3910, hsa-miR-3913-5p, hsa-miR-3922-5p, hsa-miR-3925-5p, hsa-miR-3926, hsa-miR-3941, hsa-miR-3973, hsa-miR-3977, hsa-miR-424-5p, hsa-miR-4257, hsa-miR-4269, hsa-miR-4279, hsa-miR-4282, hsa-miR-4284,
hsa-miR-4286, hsa-miR-4289, hsa-miR-4295, hsa-miR-4306, hsa-miR-4309, hsa-miR-432-5p, hsa-miR-4323, hsa-miR-4324, hsa-miR-4325, hsa-miR-4421, hsa-miR-4423-5p, hsa-miR-4430, hsa-miR-4433a-3p, hsa-miR-4433b-5p, hsa-miR-4438, hsa-miR-4443, hsa-miR-4445-3p, hsa-miR-4446-5p, hsa-miR-4447, hsa-miR-4465, hsa-miR-4470, hsa-miR-4472, hsa-miR-4473, hsa-miR-4477b, hsa-miR-4482-3p,
hsa-miR-4495, hsa-miR-4503, hsa-miR-450a-1-3p, hsa-miR-450b-3p, hsa-miR-451b, hsa-miR-4524b-3p, hsa-miR-4534, hsa-miR-4537, hsa-miR-454-3p, hsa-miR-455-3p, hsa-miR-4638-5p, hsa-miR-4639-3p, hsa-miR-4644, hsa-miR-4645-5p, hsa-miR-4646-3p, hsa-miR-4652-3p, hsa-miR-4653-3p, hsa-miR-4666a-5p, hsa-miR-4667-3p, hsa-miR-4668-3p, hsa-miR-4673, hsa-miR-4684-5p, hsa-miR-4695-5p, hsa-miR-4701-5p, hsa-miR-4704-3p,
hsa-miR-4708-5p, hsa-miR-4710, hsa-miR-4713-3p, hsa-miR-4714-3p, hsa-miR-4722-3p, hsa-miR-4723-3p, hsa-miR-4728-5p, hsa-miR-4731-3p, hsa-miR-4731-5p, hsa-miR-4732-5p, hsa-miR-4742-5p, hsa-miR-4743-3p, hsa-miR-4753-3p, hsa-miR-4755-5p, hsa-miR-4757-5p, hsa-miR-4764-5p, hsa-miR-4768-3p, hsa-miR-4770, hsa-miR-4772-3p, hsa-miR-4786-5p, hsa-miR-4789-3p, hsa-miR-4800-5p, hsa-miR-4801, hsa-miR-4804-3p, hsa-miR-484,
hsa-miR-485-5p, hsa-miR-490-3p, hsa-miR-491-3p, hsa-miR-491-5p, hsa-miR-495-3p, hsa-miR-496, hsa-miR-497-5p, hsa-miR-498-5p, hsa-miR-5004-5p, hsa-miR-5006-3p, hsa-miR-5009-3p, hsa-miR-500a-5p, hsa-miR-501-5p, hsa-miR-502-3p, hsa-miR-503-5p, hsa-miR-504-3p, hsa-miR-506-3p, hsa-miR-5089-5p, hsa-miR-510-3p, hsa-miR-512-3p, hsa-miR-515-3p, hsa-miR-5186, hsa-miR-518a-5p, hsa-miR-5190, hsa-miR-5193,
hsa-miR-5195-5p, hsa-miR-519a-3p, hsa-miR-519b-3p, hsa-miR-519c-3p, hsa-miR-519e-3p, hsa-miR-520a-3p, hsa-miR-520b-3p, hsa-miR-520c-3p, hsa-miR-520d-3p, hsa-miR-520e-3p, hsa-miR-520f-3p, hsa-miR-526b-5p, hsa-miR-527, hsa-miR-544b, hsa-miR-548al, hsa-miR-548as-3p, hsa-miR-548av-5p, hsa-miR-548aw, hsa-miR-548c-3p, hsa-miR-548e-5p, hsa-miR-548k, hsa-miR-548s, hsa-miR-548v, hsa-miR-550a-3-5p, hsa-miR-550a-5p,
hsa-miR-550b-2-5p, hsa-miR-551b-5p, hsa-miR-552-5p, hsa-miR-5582-5p, hsa-miR-5585-3p, hsa-miR-5589-5p, hsa-miR-5591-3p, hsa-miR-561-3p, hsa-miR-561-5p, hsa-miR-5688, hsa-miR-5690, hsa-miR-5692a, hsa-miR-5693, hsa-miR-5698, hsa-miR-5699-3p, hsa-miR-5699-5p, hsa-miR-5700, hsa-miR-577, hsa-miR-578, hsa-miR-586, hsa-miR-590-3p, hsa-miR-591, hsa-miR-603, hsa-miR-605-5p, hsa-miR-6086,
hsa-miR-6088, hsa-miR-615-3p, hsa-miR-623, hsa-miR-627-3p, hsa-miR-636, hsa-miR-637, hsa-miR-638, hsa-miR-641, hsa-miR-642a-3p, hsa-miR-642a-5p, hsa-miR-642b-3p, hsa-miR-6499-3p, hsa-miR-650, hsa-miR-6500-3p, hsa-miR-6501-5p, hsa-miR-6502-5p, hsa-miR-6504-3p, hsa-miR-651-3p, hsa-miR-6511a-5p, hsa-miR-6513-3p, hsa-miR-6513-5p, hsa-miR-6514-3p, hsa-miR-6514-5p, hsa-miR-6515-5p, hsa-miR-6516-5p,
hsa-miR-653-5p, hsa-miR-658, hsa-miR-660-5p, hsa-miR-665, hsa-miR-670-5p, hsa-miR-6715b-5p, hsa-miR-6727-3p, hsa-miR-6728-5p, hsa-miR-6731-5p, hsa-miR-6732-3p, hsa-miR-6741-3p, hsa-miR-6742-5p, hsa-miR-6744-3p, hsa-miR-6745, hsa-miR-6747-3p, hsa-miR-6751-5p, hsa-miR-6752-3p, hsa-miR-6752-5p, hsa-miR-6756-3p, hsa-miR-676-3p, hsa-miR-676-5p, hsa-miR-6763-5p, hsa-miR-6765-3p, hsa-miR-6769a-3p, hsa-miR-6769b-3p,
hsa-miR-6771-3p, hsa-miR-6778-3p, hsa-miR-6779-5p, hsa-miR-6780a-5p, hsa-miR-6781-3p, hsa-miR-6785-5p, hsa-miR-6788-5p, hsa-miR-6791-3p, hsa-miR-6792-5p, hsa-miR-6794-3p, hsa-miR-6796-5p, hsa-miR-6799-5p, hsa-miR-6803-5p, hsa-miR-6804-5p, hsa-miR-6811-3p, hsa-miR-6812-3p, hsa-miR-6813-3p, hsa-miR-6823-5p, hsa-miR-6825-5p, hsa-miR-6829-3p, hsa-miR-6830-5p, hsa-miR-6832-3p, hsa-miR-6832-5p, hsa-miR-6835-5p, hsa-miR-6836-3p,
hsa-miR-6838-5p, hsa-miR-6842-5p, hsa-miR-6844, hsa-miR-6847-3p, hsa-miR-6847-5p, hsa-miR-6849-3p, hsa-miR-6852-3p, hsa-miR-6866-3p, hsa-miR-6868-3p, hsa-miR-6869-5p, hsa-miR-6881-5p, hsa-miR-6883-5p, hsa-miR-6884-5p, hsa-miR-6888-5p, hsa-miR-6890-3p, hsa-miR-6892-3p, hsa-miR-6894-5p, hsa-miR-7-1-3p, hsa-miR-7-2-3p, hsa-miR-7-5p, hsa-miR-7106-5p, hsa-miR-7107-5p, hsa-miR-7110-3p, hsa-miR-7110-5p, hsa-miR-7151-3p,
hsa-miR-7151-5p, hsa-miR-7152-5p, hsa-miR-7159-3p, hsa-miR-7162-3p, hsa-miR-744-3p, hsa-miR-759, hsa-miR-760, hsa-miR-769-3p, hsa-miR-7703, hsa-miR-7844-5p, hsa-miR-7851-3p, hsa-miR-7855-5p, hsa-miR-7975, hsa-miR-7977, hsa-miR-8054, hsa-miR-8063, hsa-miR-8064, hsa-miR-8071, hsa-miR-8082, hsa-miR-8085, hsa-miR-8087, hsa-miR-8485, hsa-miR-873-3p, hsa-miR-877-3p, hsa-miR-887-5p,
hsa-miR-891a-3p, hsa-miR-9-5p, hsa-miR-922, hsa-miR-92a-3p, hsa-miR-92b-3p, hsa-miR-939-5p, hsa-miR-942-3p, hsa-miR-942-5p, hsa-miR-944, hsa-miR-98-5p, hsa-miR-99b-3p

microRNA set: Mucin type O-glycan biosynthesis
